GO term: positive regulation of vascular wound healing
Species: Rattus norvegicus
Database: Gene Ontology annotations
Description: Any process that increases the rate, frequency, or extent of blood vessel formation when new vessels emerge from the proliferation of pre-existing blood vessels and contribute to the series of events that restore integrity to damaged vasculature.
Identifier: GO:0035470
Parent terms: is a positive regulation of angiogenesis; is a regulation of vascular wound healing; is a positive regulation of wound healing
Regulates: positively regulates vascular wound healing
Aspect: biological process
Evidence codes: IEA electronic annotation; IMP mutant phenotype; ISO sequence orthology

Genes annotated directly (3):
- Cxcr4 (C-X-C motif chemokine receptor 4): involved in, IMP PMID:24955809
- Hif1a (hypoxia inducible factor 1 subunit alpha): involved in, IMP PMID:30052311
- Smoc2 (SPARC related modular calcium binding 2): involved in, IEA; ISO

Genes annotated directly: involved in, ISO (4):
Foxc2, Mir451a, Vegfb, Xbp1
